Set: Gliosarcoma
Species: Homo sapiens
Database: Enrichr library Rare Diseases AutoRIF Gene Lists
Set type: genes associated with a disease
Resource: https://amp.pharm.mssm.edu/geneshot/

Genes (242):
ABO, ACE, ADAM17, ADAMTS4, AGA, AGT, AIF1, AIFM1, AKT1, AKT2, AKT3, ANG, AQP1, ASL, ATG5, ATRX, BAD, BAX, BCAN, BCL2, BID, BIRC5, BRAF, BTRC, C2,
C3, C6, CA2, CACNA1S, CASP1, CASP3, CASP7, CASP8, CASP9, CBLIF, CCK, CCL2, CCND1, CCND2, CCND3, CCR2, CD163, CD27, CD34, CD4, CD44, CD5, CD68, CD69, CD70,
CD80, CD99, CDCA5, CDH1, CDK2, CDK4, CDK5, CDK6, CDK7, CDKN1A, CDKN2A, CDKN2B, CEL, CHAD, COIL, COL18A1, CPM, CRB2, CTNNB1, CYP2B6, CYP2C18, CYP3A4, CYP3A5, CYP4B1, DCK,
DMBT1, E2F1, E2F2, EFS, EGF, EGFR, EGR1, EIF4E, ENAM, EPO, EPOR, ERBB2, EYS, EZH2, F10, F3, FAS, FASLG, FES, FGF2, FGFR3, FGR, FOXP3, FPGS, FREM2,
FTL, FUS, GAL, GALC, GALR1, GALR2, GAN, GCA, GCG, GDNF, GEM, GFAP, GFRA1, GJB2, GJB6, GSC, GSS, H3-3A, H3C2, HGF, HIF1A, HP, HPD, HPR, HSF1,
HSPA8, ICAM1, IDE, IDH1, IDH2, IFITM1, IL10, IL13, IL13RA1, IL4, INPPL1, IRS1, IRS2, ITK, KDR, KIF20B, KIR2DS2, KIT, KRT7, KY, L1CAM, LHFPL6, MAPKAPK2, MAZ, MDM2,
MGMT, MIB1, MKI67, MOS, MPG, MSI1, MTDH, MTOR, MUC1, MVD, MX2, MYB, MYBL2, MYC, MYOG, NANOG, NAPA, NES, NF1, NMB, NMS, NOS2, NPS, NQO1, NRK,
NSF, OAS1, OAS3, OLIG2, OSM, PAK3, PALM, PCNA, PDE2A, PDE5A, PDGFA, PDGFB, PDGFRA, PDGFRB, PIK3C2B, PIK3CA, PIK3CD, PIK3R1, PIK3R2, PLG, PML, POLK, PRKCE, PRKN, PROM1,
PTEN, PTGS1, PTGS2, PTK2, RARA, RASGRF2, RB1, REN, RET, RHOA, RPS6KB1, S100A6, SARAF, SLC1A2, SLC2A1, SMS, SNAI1, SOX2, SPARC, SRI, SRY, STAT1, STOML3, STRAP, TANK,
TERT, TF, TG, TGFB1, TGFB2, THBS1, TLE5, TNF, TNFRSF6B, TP53, TSPO, TTPA, UCN, UPRT, VIM, VIP, VWF
